Organism: Homo sapiens
Source: miEAA, miRWalk GO mature

microRNAs (9):
hsa-miR-335-5p, hsa-let-7a-5p, hsa-miR-128-3p, hsa-let-7d-5p, hsa-miR-196a-5p, hsa-miR-92a-3p, hsa-miR-98-5p, hsa-miR-26b-5p, hsa-miR-877-3p

microRNA set: GO0005436 sodium:phosphate symporter activity
